Deropeltis erythrocephala: curated Gene Ontology annotations
Source: UniProt-GOA
Evidence codes: EXP inferred from experiment

extracellular region (cellular component, GO:0005576)
- P84380 (Periviscerokinin-2.1): located in, EXP PMID:15626499
